DOLK
Homo sapiens, miEAA, NPInter mature

microRNAs (2):
- hsa-miR-100-5p
- hsa-miR-328-3p
